Set: positive regulation of DNA-directed DNA polymerase activity
Species: Homo sapiens
Database: Harmonizome dataset GO Biological Process Annotations 2025
Link: http://amigo.geneontology.org/amigo/term/GO:1900264
Set type: biological process
Association: gene-biological process associations from curated gene annotations
Measurement: association by literature curation

Genes (9):
RFC2, POLG2, DSCC1, PCNA, CHTF8, RFC4, CHTF18, RFC3, RFC5
